Pemetrexed disodium
Homo sapiens, DSigDB

Evidence: text mining of abstracts

Genes named with it (27):
- TBXAS1 (thromboxane A synthase 1): PMID 22455964, 23856136, 23060591, 22975265, 20718756, 21301589
- ERCC1 (ERCC excision repair 1, endonuclease non-catalytic subunit): PMID 23523421, 20177021, 21262916, 24638013, 21468755, 23790173
- TNFRSF10B (TNF receptor superfamily member 10b): PMID 22086658, 24922007, 20878528, 21726997, 21726997
- VEGFA (vascular endothelial growth factor A): PMID 23259390, 21267683, 23860535, 24766732, 23571475, 22263075
- DDR2 (discoidin domain receptor tyrosine kinase 2): PMID 21850675, 23060591, 21036757, 21468755, 21620489, 21673071
- HBB (hemoglobin subunit beta): PMID 23679308, 21997597, 22124474, 23075680, 25081726
- GGH (gamma-glutamyl hydrolase): PMID 24419420, 22889494, 20651609, 19841321, 19841321
- DHFR (dihydrofolate reductase): PMID 21367480, 21262957, 23060591, 21036757, 21154123, 24450514
- ALK (ALK receptor tyrosine kinase): PMID 21119513, 23931899, 23176618, 21642865, 23788756, 22887466
- EGFR (epidermal growth factor receptor): PMID 24534344, 21119513, 21111508, 22780936, 21757595, 23428780
- FPGS (folylpolyglutamate synthase): PMID 24419420, 19811498, 24457236, 23449276, 20559153, 20651609
- HRAS (HRas proto-oncogene, GTPase): PMID 24439569, 23103072, 23788756, 23134665, 19955788, 22887466
- PR@: PMID 20054549, 24377585, 22996765, 21223694, 24083745, 21553148
- CDKN2A (cyclin dependent kinase inhibitor 2A): PMID 23154556, 23154556, 22223137, 22223137, 22223137
- TP53 (tumor protein p53): PMID 20976259, 23154556, 24365782, 24418519, 24736075, 23977343
- SLC19A1 (solute carrier family 19 member 1): PMID 23912258, 22894559, 24419420, 24249723, 19811498, 22889494
- PLXNA3 (plexin A3): PMID 23006447, 22659963, 22468806, 22434360, 22752216, 20439196
- CDCA7L (cell division cycle associated 7 like): PMID 20976259, 23482788, 23482788, 24324104, 24423823, 24423823
- TYMS (thymidylate synthetase): PMID 22463725, 20501373, 23722170, 21367480, 21905922, 21487406
- CHEK1 (checkpoint kinase 1): PMID 22492020, 24418519, 24418519, 24113549, 24113549, 22905093
- EGF (epidermal growth factor): PMID 21999132, 21142856, 24384805, 22421774, 19955788, 23114649
- PRMT1 (protein arginine methyltransferase 1): PMID 20232349, 23338599, 22954694, 24249723, 23552283, 23552283
- MTHFR (methylenetetrahydrofolate reductase): PMID 20634689, 22889494, 21343546, 21363880, 23709418, 23709418
- RPN2 (ribophorin II): PMID 20683043, 20332689, 21346552, 22247705, 24324104, 20530710
- INS (insulin): PMID 22086658, 24922007, 21225019, 21069103, 20664824
- NKX2-1 (NK2 homeobox 1): PMID 21916947, 24457236, 23835703, 24069587, 23040326
- MET (MET proto-oncogene, receptor tyrosine kinase): PMID 22114572, 20830227, 22787409, 24419060, 20530710, 21428883
